# MP_GRANULAR_KIDNEY

Organism: Mus musculus
Source: MSigDB 2026.2.Mm, Mammalian Phenotype Ontology

a kidney in which fairly uniform, diffusely and evenly situated foci of scarring of the interstitial tissue of the cortex (and sometimes scarring of glomeruli), and the associated slight degree of bulging of groups of dilated tubules, leads to the development of a minutely bosselated surface; such kidneys are seen in arteriolar nephrosclerosis or chronic glomerulonephritis

Members (7):
- Tns1 (tensin 1)
- Ren1 (renin 1 structural)
- Pdss2 (prenyl (solanesyl) diphosphate synthase, subunit 2)
- Col4a3 (collagen, type IV, alpha 3)
- Cd151 (CD151 antigen)
- Lrrk2 (leucine-rich repeat kinase 2)
- Ptgs2 (prostaglandin-endoperoxide synthase 2)

Exact source: MP:0011534
